Organism: Mus musculus
Source: miEAA, miRTarBase mature

microRNAs (1):
- mmu-miR-124-3p

microRNA set: Tst
